# MTOR (mechanistic target of rapamycin kinase)

Organism: Homo sapiens
Source: TransmiR v3, ChIP-seq

Level 1: binding at a predicted promoter (225):
hsa-let-7c, hsa-let-7i, hsa-mir-1-2, hsa-mir-10396a, hsa-mir-10396b, hsa-mir-10398, hsa-mir-10399, hsa-mir-10401, hsa-mir-106b, hsa-mir-1183, hsa-mir-1185-1, hsa-mir-1185-2, hsa-mir-12126, hsa-mir-12127, hsa-mir-12136, hsa-mir-1227, hsa-mir-1234, hsa-mir-1238, hsa-mir-1244-1, hsa-mir-125b-2, hsa-mir-1287, hsa-mir-1291, hsa-mir-1302-10, hsa-mir-1302-2, hsa-mir-1302-3,
hsa-mir-1302-4, hsa-mir-1303, hsa-mir-132, hsa-mir-133a-1, hsa-mir-135b, hsa-mir-146b, hsa-mir-1470, hsa-mir-1908, hsa-mir-203b, hsa-mir-204, hsa-mir-21, hsa-mir-212, hsa-mir-2277, hsa-mir-23b, hsa-mir-24-1, hsa-mir-25, hsa-mir-2682, hsa-mir-26a-1, hsa-mir-27b, hsa-mir-29b-2, hsa-mir-29c, hsa-mir-3064, hsa-mir-30b, hsa-mir-30d, hsa-mir-3128,
hsa-mir-3136, hsa-mir-3140, hsa-mir-3143, hsa-mir-3150a, hsa-mir-3155a, hsa-mir-3175, hsa-mir-3183, hsa-mir-3188, hsa-mir-324, hsa-mir-339, hsa-mir-33b, hsa-mir-340, hsa-mir-345, hsa-mir-34a, hsa-mir-34b, hsa-mir-34c, hsa-mir-3610, hsa-mir-3622a, hsa-mir-3648-1, hsa-mir-3648-2, hsa-mir-3650, hsa-mir-3652, hsa-mir-3675, hsa-mir-378a, hsa-mir-378d-2,
hsa-mir-378e, hsa-mir-381, hsa-mir-3908, hsa-mir-3912, hsa-mir-3928, hsa-mir-3929, hsa-mir-3940, hsa-mir-3942, hsa-mir-422a, hsa-mir-4273, hsa-mir-4285, hsa-mir-4296, hsa-mir-4301, hsa-mir-4308, hsa-mir-4311, hsa-mir-4424, hsa-mir-4429, hsa-mir-4471, hsa-mir-4477a, hsa-mir-4477b, hsa-mir-4488, hsa-mir-4503, hsa-mir-4521, hsa-mir-4530, hsa-mir-4638,
hsa-mir-4639, hsa-mir-4659b, hsa-mir-4667, hsa-mir-4669, hsa-mir-4674, hsa-mir-4690, hsa-mir-4691, hsa-mir-4699, hsa-mir-4706, hsa-mir-4709, hsa-mir-4712, hsa-mir-4715, hsa-mir-4716, hsa-mir-4726, hsa-mir-4734, hsa-mir-4746, hsa-mir-4748, hsa-mir-4753, hsa-mir-4756, hsa-mir-4757, hsa-mir-4766, hsa-mir-4774, hsa-mir-4793, hsa-mir-4797, hsa-mir-486-1,
hsa-mir-487b, hsa-mir-4999, hsa-mir-5047, hsa-mir-5088, hsa-mir-5188, hsa-mir-5194, hsa-mir-5197, hsa-mir-539, hsa-mir-544a, hsa-mir-548al, hsa-mir-548b, hsa-mir-548bb, hsa-mir-548c, hsa-mir-548v, hsa-mir-5584, hsa-mir-5586, hsa-mir-5588, hsa-mir-564, hsa-mir-5690, hsa-mir-5692c-2, hsa-mir-5695, hsa-mir-5696, hsa-mir-5698, hsa-mir-5700, hsa-mir-5704,
hsa-mir-5705, hsa-mir-5707, hsa-mir-571, hsa-mir-582, hsa-mir-583, hsa-mir-589, hsa-mir-605, hsa-mir-6073, hsa-mir-6081, hsa-mir-6089-1, hsa-mir-609, hsa-mir-612, hsa-mir-621, hsa-mir-624, hsa-mir-626, hsa-mir-632, hsa-mir-638, hsa-mir-6529, hsa-mir-655, hsa-mir-659, hsa-mir-663a, hsa-mir-6715b, hsa-mir-6719, hsa-mir-6724-1, hsa-mir-6724-2,
hsa-mir-6724-3, hsa-mir-6724-4, hsa-mir-6728, hsa-mir-6729, hsa-mir-6730, hsa-mir-6736, hsa-mir-6752, hsa-mir-6767, hsa-mir-6769a, hsa-mir-6777, hsa-mir-6779, hsa-mir-6789, hsa-mir-6793, hsa-mir-6810, hsa-mir-6815, hsa-mir-6836, hsa-mir-6845, hsa-mir-6859-2, hsa-mir-6859-4, hsa-mir-6871, hsa-mir-6879, hsa-mir-6880, hsa-mir-6883, hsa-mir-6891, hsa-mir-7-3,
hsa-mir-7109, hsa-mir-7113, hsa-mir-7152, hsa-mir-7155, hsa-mir-760, hsa-mir-7705, hsa-mir-7850, hsa-mir-7977, hsa-mir-8057, hsa-mir-8059, hsa-mir-8070, hsa-mir-874, hsa-mir-889, hsa-mir-9-3, hsa-mir-922, hsa-mir-93, hsa-mir-941-1, hsa-mir-941-2, hsa-mir-941-3, hsa-mir-941-4, hsa-mir-941-5, hsa-mir-9902-1, hsa-mir-9902-2, hsa-mir-9903, hsa-mir-99a

Level 2: binding at a promoter supported by high-throughput data (136):
hsa-mir-101-2 hsa-mir-103a-1 hsa-mir-1229 hsa-mir-1231 hsa-mir-1248 hsa-mir-1253 hsa-mir-1276 hsa-mir-1278 hsa-mir-1284 hsa-mir-1293 hsa-mir-1296 hsa-mir-1302-11 hsa-mir-1306 hsa-mir-153-2 hsa-mir-1914 hsa-mir-193a hsa-mir-203a hsa-mir-2278 hsa-mir-2909 hsa-mir-30c-1 hsa-mir-30e hsa-mir-3121 hsa-mir-3127 hsa-mir-3137 hsa-mir-3146
hsa-mir-3153 hsa-mir-3157 hsa-mir-3163 hsa-mir-3176 hsa-mir-3177 hsa-mir-3192 hsa-mir-32 hsa-mir-33a hsa-mir-3607 hsa-mir-3618 hsa-mir-3651 hsa-mir-3654 hsa-mir-3657 hsa-mir-365b hsa-mir-3662 hsa-mir-3680-1 hsa-mir-3680-2 hsa-mir-378j hsa-mir-3936 hsa-mir-3941 hsa-mir-4295 hsa-mir-4457 hsa-mir-4467 hsa-mir-4470 hsa-mir-4485
hsa-mir-4511 hsa-mir-4515 hsa-mir-4651 hsa-mir-4663 hsa-mir-4673 hsa-mir-4688 hsa-mir-4701 hsa-mir-4725 hsa-mir-4730 hsa-mir-4738 hsa-mir-4744 hsa-mir-4781 hsa-mir-4787 hsa-mir-4800 hsa-mir-4804 hsa-mir-5009 hsa-mir-5090 hsa-mir-5094 hsa-mir-5191 hsa-mir-548ac hsa-mir-548ar hsa-mir-548aw hsa-mir-548d-1 hsa-mir-548s hsa-mir-5581
hsa-mir-5582 hsa-mir-5585 hsa-mir-5587 hsa-mir-5682 hsa-mir-5697 hsa-mir-5699 hsa-mir-576 hsa-mir-579 hsa-mir-580 hsa-mir-590 hsa-mir-591 hsa-mir-593 hsa-mir-595 hsa-mir-598 hsa-mir-600 hsa-mir-601 hsa-mir-607 hsa-mir-6070 hsa-mir-6079 hsa-mir-611 hsa-mir-6125 hsa-mir-613 hsa-mir-6133 hsa-mir-615 hsa-mir-620
hsa-mir-628 hsa-mir-640 hsa-mir-647 hsa-mir-648 hsa-mir-6505 hsa-mir-6512 hsa-mir-658 hsa-mir-6758 hsa-mir-6766 hsa-mir-6780a hsa-mir-6791 hsa-mir-6806 hsa-mir-6821 hsa-mir-6825 hsa-mir-6831 hsa-mir-6834 hsa-mir-6838 hsa-mir-6849 hsa-mir-6859-1 hsa-mir-6859-3 hsa-mir-6861 hsa-mir-6873 hsa-mir-6874 hsa-mir-6877 hsa-mir-6878
hsa-mir-6884 hsa-mir-6886 hsa-mir-6889 hsa-mir-6892 hsa-mir-7108 hsa-mir-7150 hsa-mir-762 hsa-mir-7976 hsa-mir-887 hsa-mir-937 hsa-mir-939
